# inositol-1,3,4,5,6-pentakisphosphate 2-kinase activity

Organism: Canis lupus familiaris
Source: Gene Ontology annotations
Aspect: molecular function
Evidence codes: IBA biological aspect of ancestor; IEA electronic annotation

Catalysis of the reaction: 1D-myo-inositol 1,3,4,5,6-pentakisphosphate + ATP = 1D-myo-inositol hexakisphosphate + ADP + H+.

Genes annotated directly (1):
- IPPK (inositol-pentakisphosphate 2-kinase): enables, IEA; IBA

Identifier: GO:0035299
Synonyms: inositol pentakisphosphate 2-kinase activity
Parent terms: is a inositol pentakisphosphate kinase activity
